Organism: Homo sapiens
Source: DGIdb

Targets (12):
- HTR1D (5-hydroxytryptamine receptor 1D): agonist; GuideToPharmacology
- HTR5A (5-hydroxytryptamine receptor 5A): agonist; GuideToPharmacology
- HTR1A (5-hydroxytryptamine receptor 1A): agonist; GuideToPharmacology
- CYP1A2 (cytochrome P450 family 1 subfamily A member 2): DTC
- HTR2C (5-hydroxytryptamine receptor 2C): agonist; GuideToPharmacology
- USP1 (ubiquitin specific peptidase 1): DTC
- CYP3A4 (cytochrome P450 family 3 subfamily A member 4): DTC
- HTR2B (5-hydroxytryptamine receptor 2B): agonist; GuideToPharmacology
- HSD17B10 (hydroxysteroid 17-beta dehydrogenase 10): DTC
- HTR6 (5-hydroxytryptamine receptor 6): agonist; GuideToPharmacology
- HTR1B (5-hydroxytryptamine receptor 1B): agonist; GuideToPharmacology
- HTR2A (5-hydroxytryptamine receptor 2A): agonist; GuideToPharmacology

Compound: RU 24969
